Disease: mucopolysaccharidosis II
Species: Rattus norvegicus
Database: Alliance of Genome Resources disease annotations
Description: A mucopolysaccharidosis characterized by a deficiency of the lysosomal enzyme iduronate sulfatase.
Identifier: DOID:12799
Synonyms: deficiency of iduronate-2-sulphatase; Hunter's syndrome; Hunter syndrome; Hunter syndrome, gargoylism; I2S Deficiency; IDS deficiency
Parent terms: is a mucopolysaccharidosis; is a X-Linked Intellectual Developmental Disorders
Evidence codes: IEA electronic annotation

Associated genes (1):
- Ids (iduronate 2-sulfatase): implicated via orthology, IEA based on IDS (Hsa), Ids (Mmu), ids (Dre)
